mediator complex
Candidozyma auris, Gene Ontology annotations

A protein complex that interacts with the carboxy-terminal domain of the largest subunit of RNA polymerase II and plays an active role in transducing the signal from a transcription factor to the transcriptional machinery. The mediator complex is required for activation of transcription of most protein-coding genes, but can also act as a transcriptional corepressor. The Saccharomyces complex contains several identifiable subcomplexes: a head domain comprising Srb2, -4, and -5, Med6, -8, and -11, and Rox3 proteins; a middle domain comprising Med1, -4, and -7, Nut1 and -2, Cse2, Rgr1, Soh1, and Srb7 proteins; a tail consisting of Gal11p, Med2p, Pgd1p, and Sin4p; and a regulatory subcomplex comprising Ssn2, -3, and -8, and Srb8 proteins. Metazoan mediator complexes have similar modular structures and include homologs of yeast Srb and Med proteins.

Identifier: GO:0016592
Synonyms: L mediator complex; Srb-mediator complex
Parent terms: is a nuclear protein-containing complex
Aspect: cellular component
Evidence codes: IEA electronic annotation

Genes annotated directly: part of, IEA (35):
- B9J08_002370
- B9J08_002941
- CJI97_003100
- CJI97_005544
- B9J08_003029
- B9J08_000647
- B9J08_001144
- B9J08_003717
- B9J08_003630
- CJI97_003931
- CJI97_001574
- CJI97_005294
- CJI97_003703
- B9J08_005461
- CJI97_002146
- B9J08_003670
- B9J08_003619
- B9J08_005384
- CJI97_003791
- CJI97_001915
- B9J08_002016
- CJI97_002781
- CJI97_003745
- CJI97_005467
- CJI97_005008
- B9J08_004924
- CJI97_001462
- CJI97_003692
- B9J08_002728
- CJI97_005286
- B9J08_005203
- CJI97_003014
- CJI97_002207
- CJI97_000649
- B9J08_002208
